Organism: Macaca mulatta
Source: Gene Ontology annotations
Aspect: biological process
Evidence codes: IEA electronic annotation

Genes annotated directly (2):
- PLD3 (phospholipase D family member 3): involved in, IEA
- PLD4 (phospholipase D family member 4): involved in, IEA

GO term: positive regulation of intralumenal vesicle formation
Any process that activates or increases the frequency, rate or extent of intralumenal vesicle formation.
Identifier: GO:1905367
Synonyms: positive regulation of endosome membrane budding; up regulation of endosome membrane budding; up regulation of intralumenal vesicle formation; up-regulation of endosome membrane budding; up-regulation of intralumenal vesicle formation; upregulation of endosome membrane budding
Parent terms: is a positive regulation of transport; is a positive regulation of endosome organization; is a regulation of intralumenal vesicle formation
Regulates: positively regulates intralumenal vesicle formation
